# EMX1 (empty spiracles homeobox 1)

Organism: Homo sapiens
Source: ChEA3 tissue library, liver
Content: genes co-expressed with the factor in samples of this tissue

Co-expressed genes (300):
AGR3, GPI, DEGS2, AL928654.7, SLC25A5P1, LGALS4, RPUSD1, SLC17A7, CYP2S1, UQCRFS1P1, UQCRFS1, UBE2SP2, SERPINB5, CTB-102L5.4, ALDOAP1, MALL, RP11-57C13.5, HSPD1P6, ATP5F1B, LGALS3BP, REEP4, TMEM147, EIF3K, GDPD3, GMDS,
COXFA4L2, CALML4, RP11-364L4.1, PDCD5P2, SUPT4H1, GPX2, TECR, AOC1, PDCD2L, ZNF524, UNC93B5, TFF1, C14orf39, ATP5MC3, PHPT1, SLC39A4, RP11-415K20.1, MYO1A, ERN2, RP11-81M19.3, SULT2B1, FXYD3, RUVBL2, EXOSC3P1, UNC93B2,
BANF1P3, MSL3B, RNPEP, RP1-232L24.4, COX6B1, SLC6A14, SARS2, SLC25A1, RHBDL1, PPP5C, C3orf49, RP11-575C1.1, CT83, ZNF488, RPS2P46, CYC1, ELL3, CKMT1A, HSPA8P8, GPR35, MARCKSL1, POLR2H, MCAT, MLST8, FABP5,
SLC25A5, GRHL3, NOSIP, ALDOAP2, RP11-234B24.6, AGR2, HSPBP1, CKMT1B, RPSAP18, AQP12B, USP21, ZDHHC8BP, NEFL, PSMD8, PTGES2, TFF3, RAB6D, RP11-6K23.1, RP11-169K16.8, CRIP1, PPP1R14D, S100A6, TSEN34, COX5A, NUDT16L1,
FUT2, RP11-452G18.2, TECRP1, UQCRHL, REG4, NPM1P6, RPL18, ACTBP9, FABP5P7, SLC61A1, PRXL2B, LSM4, NUDT19, CTD-2518G19.1, PSMC4, PHETA1, CHMP4C, GRWD1, TSPAN8, RP11-459A10.1, RP11-307P22.1, MRPS12, UNC93B1, LRRC73, HOXC12,
POLR3K, RP11-889L3.4, TNFRSF11A, MMP28, TPMTP1, HPCA, JPT1, NANS, FDFT1, MAST1, TSPO, IDH3B, ABHD11, CBLC, RPS2P55, SELENOW, LIN7B, AP1S1, ZDHHC12, ACTL8, MSLN, PPP2R5D, PTPRN2, MISP, RP11-692N5.2,
BAX, POF1B, HSPA8P5, HMGN2P17, TMEM54, SLC25A4, C19orf33, SLC4A11, POP4, TMEM253, C1QBP, CTD-2576F9.1, CTB-33G10.1, CDC20P1, GJB5, SLC25A1P1, AQP12A, CACYBPP2, TRPM4, EEF1B2P4, PAFAH1B3, ANKRD22, RPS2P6, CCT6P2, RPL29P7,
PDCD5, SIRT7, NICOL1, KRT8P12, RP11-324J13.1, ALDH3A1, APRT, PRELID1P1, SMG9, ZNF321P, BIK, GDF9, SPINT2, AC018738.2, ACOT7, S100A16, SYNGR2, EIF5AL1, TRIM7, ADISSP, GTPBP3, PDCD6, TMEM38A, HIGD2A, ARHGEF39,
BBC3, CIB1, DNAAF3, UBA52P6, ABITRAM, THEM6, MTCO1P14, ZNF574, TNFRSF6B, HAGHL, CLBA1, PPIAP13, TMEM52, PSMG3, HES2, RPS2P4, APOO, CENPM, YDJC, ELOVL1, DDX39A, SMIM31, AL353898.1, UQCC3, MLX,
ZNF90, MMEL1, EFNA4, SAC3D1, UBE2T, GAPDHP2, RP4-595K12.1, RP11-122G18.7, GAPDHP61, RASSF7, KRT8P20, PSENEN, RPS2P7, DQX1, SLC75A1, PRDM13, CLDN7, EIF4A1P4, MYH13, SENP3-EIF4A1, POLR1C, EPS8L3, AL354828.2, SLC9A2, NXPH4,
RP11-520P18.1, PRR7, SLC25A5P8, NAA80, MDH2, CCDC74BP1, RPS19, SFR1, MRPS18A, ECE2, MTFMT, CTD-2132N18.3, PRR15L, TLDC2, GAPDHP40, CTC-260F20.3, SDHAF1, ACTL11P, CCNO, AC073264.10, ANKRD54, RP11-420H19.3, MRPS34, OXLD1, GAPDHP65,
ERGIC3, RIN1, RPS6P25, DMAC2, PRELID1, RNF220, RP11-681N23.1, ALG1, NOC2LP1, RPL13P2, CMB9-22P13.1, ATP5MJ, PPP2R1A, CNFN, DTYMK, CALB2, AP1S3, NACA4P, MCRS1, TMEM191A, SLC35A1, PLPP2, RP11-372E1.1, ABHD12, GAPDHP72
